Phenotype: mechanosensory neuron
Species: Drosophila melanogaster
Database: FlyBase phenotype annotations (phenotypic class, or the anatomical structure affected)
Description: Any neuron that is capable of some detection of mechanical stimulus that is part of sensory perception.
Identifier: FBbt:00005919
Parent terms: is a sensory neuron; is a mechanosensory system neuron
Child terms with annotated genes: chordotonal neuron (50); auditory sensory neuron (2); mechanosensory eo neuron (4); adult mechanosensory neuron (15); larval mechanosensory neuron (26)

Genes whose perturbation gives this phenotype (11):
- Nrg (Neuroglian): Nrg<l3> PMID:15607949; Nrg<l3> PMID:19617634
- Oseg2 (Outer segment 2): Oseg2<452> PMID:15137945
- eys (eyes shut): eys<2649> (adult stage, heat sensitive) PMID:18297055
- Oseg1 (Outer segment 1): Oseg1<10> PMID:15137945; Oseg1<179> PMID:15137945
- Tsc1 (Tsc1): Tsc1<W243X> (adult stage, somatic clone) PMID:20038815
- Dscam1 (Down syndrome cell adhesion molecule 1): Dscam1<+t73.3> PMID:23666178
- Fas2 (Fasciclin 2): Fas2<e76> PMID:15607949
- Fmr1 (Fragile X messenger ribonucleoprotein 1): Fmr1<unspecified> PMID:23666178
- Mks1 (Meckel syndrome, type 1): Mks1<Δ1> (adult stage) PMID:27577095
- Girdin (girdin): Girdin<101> (adult stage) PMID:26058848; Girdin<101> (P-stage) PMID:26058848
- ana1 (anastral spindle 1): ana1<mecB> PMID:19293139

Further genes annotated to more specific terms (57):
- DZIP1 (DZIP1)
- gcm (glial cells missing)
- sli (slit)
- run (runt)
- cato (cousin of atonal)
- PRL-1 (PRL-1 phosphatase)
- Nmnat (Nicotinamide mononucleotide adenylyltransferase)
- Dhc1 (Dynein heavy chain 1)
- INPP5E (Inositol polyphosphate 5-phosphatase E)
- rho (rhomboid)
- Oseg4 (Outer segment 4)
- robo2 (roundabout 2)
- NetA (Netrin-A)
- Cirl (Calcium-independent receptor for alpha-latrotoxin)
- Cep97 (Centrosomal protein 97kDa)
- twy (twitchy)
- shot (short stop)
- Fam92 (Fam92)
- iav (inactive)
- pain (painless)
- spi (spitz)
- tilB (touch insensitive larva B)
- robo1 (roundabout 1)
- vvl (ventral veins lacking)
- Bgb (Big brother)
- pnt (pointed)
- Ndg (Nidogen)
- stl (stall)
- btv (beethoven)
- S (Star)
- Dronc (Death regulator Nedd2-like caspase)
- rempA (reduced mechanoreceptor potential A)
- fd3F (forkhead domain 3F)
- nompB (no mechanoreceptor potential B)
- Wnk (Wnk kinase)
- ttk (tramtrack)
- ato (atonal)
- Tmc (Transmembrane channel-like)
- abd-A (abdominal A)
- spen (split ends)
- Wdr92 (WD repeat domain 92)
- exd (extradenticle)
- nan (nanchung)
- Ppt1 (Palmitoyl-protein thioesterase 1)
- trn (tartan)
- Uch (Ubiquitin carboxy-terminal hydrolase)
- Egfr (Epidermal growth factor receptor)
- Cep89 (Centrosomal protein 89kDa)
- Cby (Chibby)
- unc (uncoordinated)
- aop (anterior open)
- Cep290 (Centrosomal protein 290kDa)
- hth (homothorax)
- numb (numb)
- Rcd4 (Reduction in Cnn dots 4)
- insc (inscuteable)
- nompC (no mechanoreceptor potential C)
